Organism: Mus musculus
Source: DoRothEA, low-confidence levels D and E
Confidence scale: A (highest, curated) to E (lowest, predicted from motifs or co-expression)

Confidence D, negative mode of regulation (4):
Prg2 Spi1 Myc Gata1

Confidence D, positive mode of regulation (10):
Alox5ap Apob Ctsg G6pc1 Gpx4 Ltf Mmp2 Mpo Myb Nol3

Transcription factor: Cebpe (CCAAT/enhancer binding protein epsilon)
